GO term: response to folic acid
Species: Homo sapiens
Database: Gene Ontology annotations
Description: Any process that results in a change in state or activity of a cell or an organism (in terms of movement, secretion, enzyme production, gene expression, etc.) as a result of a folic acid stimulus.
Identifier: GO:0051593
Synonyms: cellular response to folate; cellular response to vitamin B9
Parent terms: is a response to vitamin; is a response to nitrogen compound; is a response to oxygen-containing compound
Child terms with annotated genes: cellular response to folic acid (3)
Aspect: biological process
Evidence codes: IEA electronic annotation

Genes annotated directly: involved in, IEA (7):
- ASCL1 (achaete-scute family bHLH transcription factor 1)
- BCHE (butyrylcholinesterase)
- EEF2 (eukaryotic translation elongation factor 2)
- GPX1 (glutathione peroxidase 1)
- HSPA9 (heat shock protein family A (Hsp70) member 9)
- MTHFR (methylenetetrahydrofolate reductase)
- NFKBIZ (NFKB inhibitor zeta)

Further genes annotated to more specific terms (3):
- FOLR1 (folate receptor alpha)
- FOLR2 (folate receptor beta)
- FOLR3 (folate receptor gamma)
